GOBP_COLLATERAL_SPROUTING
Homo sapiens, MSigDB 2026.2.Hs, GO biological process

collateral sprouting

Exact source: GO:0048668

Members (16):
- APP (amyloid beta precursor protein)
- BCL11A (BCL11 transcription factor A)
- BDNF (brain derived neurotrophic factor)
- COBL (cordon-bleu WH2 repeat protein)
- DCC (DCC netrin 1 receptor)
- EFNA5 (ephrin A5)
- EPHA7 (EPH receptor A7)
- FGF13 (fibroblast growth factor 13)
- NPR2 (natriuretic peptide receptor 2)
- PRKG1 (protein kinase cGMP-dependent 1)
- PTPRS (protein tyrosine phosphatase receptor type S)
- RGMA (repulsive guidance molecule BMP co-receptor a)
- SEMA4D (semaphorin 4D)
- SPP1 (secreted phosphoprotein 1)
- ULK1 (unc-51 like autophagy activating kinase 1)
- ULK2 (unc-51 like autophagy activating kinase 2)
